# Refractory Neuroblastoma

Organism: Homo sapiens
Source: DisGeNET, all sources
Class: Neoplastic Process

Score below 0.1, mostly text-mined (6):
- HPR (haptoglobin-related protein)
- IL2 (interleukin 2)
- CSF2 (colony stimulating factor 2)
- EGFR (epidermal growth factor receptor)
- L1CAM (L1 cell adhesion molecule)
- XCL1 (X-C motif chemokine ligand 1)

UMLS: C4525059
